microRNA set: podocyte development (GO:0072015)
Species: Homo sapiens
Database: miEAA, GO Annotations indirect mature

microRNAs (122):
- hsa-let-7b-5p
- hsa-miR-10a-3p
- hsa-miR-124-3p
- hsa-miR-1249-5p
- hsa-miR-125a-3p
- hsa-miR-125b-5p
- hsa-miR-1271-5p
- hsa-miR-1301-3p
- hsa-miR-1305
- hsa-miR-134-5p
- hsa-miR-136-3p
- hsa-miR-137-3p
- hsa-miR-143-3p
- hsa-miR-145-5p
- hsa-miR-150-5p
- hsa-miR-155-5p
- hsa-miR-182-5p
- hsa-miR-1825
- hsa-miR-186-3p
- hsa-miR-186-5p
- hsa-miR-192-3p
- hsa-miR-192-5p
- hsa-miR-199a-5p
- hsa-miR-199b-5p
- hsa-miR-200c-3p
- hsa-miR-21-5p
- hsa-miR-2114-5p
- hsa-miR-214-3p
- hsa-miR-215-5p
- hsa-miR-26a-5p
- hsa-miR-26b-5p
- hsa-miR-3064-5p
- hsa-miR-3074-3p
- hsa-miR-30b-5p
- hsa-miR-3165
- hsa-miR-324-3p
- hsa-miR-34a-5p
- hsa-miR-34b-3p
- hsa-miR-34c-5p
- hsa-miR-3605-3p
- hsa-miR-3613-3p
- hsa-miR-3652
- hsa-miR-3677-3p
- hsa-miR-3686
- hsa-miR-375-3p
- hsa-miR-376a-3p
- hsa-miR-378a-5p
- hsa-miR-3912-5p
- hsa-miR-3934-5p
- hsa-miR-3944-5p
- hsa-miR-410-3p
- hsa-miR-4264
- hsa-miR-4282
- hsa-miR-4292
- hsa-miR-4308
- hsa-miR-4430
- hsa-miR-4446-3p
- hsa-miR-4456
- hsa-miR-4480
- hsa-miR-4492
- hsa-miR-4498
- hsa-miR-449a
- hsa-miR-449b-3p
- hsa-miR-449b-5p
- hsa-miR-4505
- hsa-miR-4660
- hsa-miR-4694-3p
- hsa-miR-4698
- hsa-miR-4704-5p
- hsa-miR-4721
- hsa-miR-4778-5p
- hsa-miR-4797-3p
- hsa-miR-487a-3p
- hsa-miR-487b-3p
- hsa-miR-5001-5p
- hsa-miR-5003-3p
- hsa-miR-5047
- hsa-miR-506-3p
- hsa-miR-506-5p
- hsa-miR-509-3-5p
- hsa-miR-5093
- hsa-miR-5195-3p
- hsa-miR-520d-5p
- hsa-miR-520g-3p
- hsa-miR-520h
- hsa-miR-524-5p
- hsa-miR-544a
- hsa-miR-545-5p
- hsa-miR-548au-3p
- hsa-miR-5588-3p
- hsa-miR-5589-5p
- hsa-miR-5690
- hsa-miR-570-3p
- hsa-miR-5787
- hsa-miR-607
- hsa-miR-6079
- hsa-miR-626
- hsa-miR-640
- hsa-miR-6504-5p
- hsa-miR-6507-5p
- hsa-miR-6515-5p
- hsa-miR-655-3p
- hsa-miR-671-5p
- hsa-miR-6778-3p
- hsa-miR-6779-3p
- hsa-miR-6790-3p
- hsa-miR-6791-5p
- hsa-miR-6797-5p
- hsa-miR-6821-3p
- hsa-miR-6828-5p
- hsa-miR-6842-3p
- hsa-miR-6876-3p
- hsa-miR-6880-5p
- hsa-miR-762
- hsa-miR-764
- hsa-miR-7847-3p
- hsa-miR-8063
- hsa-miR-8071
- hsa-miR-92a-3p
- hsa-miR-93-5p
- hsa-miR-96-5p
- hsa-miR-98-5p
